Organism: Homo sapiens
Source: Rat Genome Database disease ontology annotations
Evidence codes: EXP inferred from experiment; IAGP association of genotype and phenotype; ISO sequence orthology

Genes annotated directly (6):
- CASP3 (caspase 3): EXP from CTD PMID:20179380
- CCR5 (C-C motif chemokine receptor 5): IAGP PMID:17445875
- CDH1 (cadherin 1): EXP from CTD PMID:20179380
- MMP9 (matrix metallopeptidase 9): ISO PMID:17217365
- NOS2 (nitric oxide synthase 2): EXP from CTD PMID:20179380
- TRPA1 (transient receptor potential cation channel subfamily A member 1): treatment, ISO PMID:35911969

Further genes annotated to more specific terms (32):
COL6A2, MS4A1, SPIB, CCL8, INHBA, IL22RA2, DNASE1L3, CLEC5A, IL13, FCER2, CRP, HDC, IFNG, COL6A1, GALC, ADA, TNFRSF13C, TCF7, CCL4, COL3A1, KLRF1, HTRA3, FLT1, IL23A, IL17A,
ATP1B2, IL17F, TCL1A, PLD4, CCL5, IL17C, TNF

Disease: Mycoplasma Infections
Infections with species of the genus MYCOPLASMA.
Identifier: DOID:9002467
Synonyms: Eperythrozoonoses; Eperythrozoonosis; Mycoplasma Infection
Parent terms: is a Mycoplasmatales Infections
Child terms with annotated genes: Mycoplasma pneumoniae pneumonia (33)
